MAPK cascade involved in axon regeneration (GO:1903616)
Caenorhabditis elegans, WormEnrichr library GO Biological Process AutoRIF Predicted zscore

Set type: genes predicted for the term from their co-expression with genes already linked to it

Genes (200):
exc-5, ZC487.1, wdr-62, vha-14, rga-5, T23F2.2, F53A10.2, magu-2, plc-1, fkh-9, C15H9.9, gsa-1, dlk-1, ccb-1, pqn-18, unc-96, acy-3, unc-1, T13H5.1, clip-1, W06F12.2, hlb-1, clc-8, lst-2, C11E4.6,
F26F12.3, egl-19, ftt-2, uig-1, nhr-100, egal-1, ras-1, inx-5, unc-36, K09F5.6, dep-1, scav-6, nhr-31, twk-18, bicd-1, tnt-3, mab-31, F14B8.6, ifp-1, rfip-1, unc-9, B0353.1, gid-2, lim-9, F11D5.1,
F43B10.1, F33G12.6, W06H8.6, sma-6, C39H7.4, Y102A11A.2, unc-14, vha-13, jmjd-3.1, rrc-1, vha-19, rcan-1, F07H5.4, spv-1, ZC190.4, kola-1, rpl-11.2, nhr-97, miz-1, lron-3, tmem-24, math-41, hex-2, C17H11.6, ltd-1,
klp-11, iff-2, F54D1.6, W03G11.4, eff-1, egl-8, dmd-6, magu-4, F57A8.1, clc-6, gldi-7, ipp-5, T14B1.1, apl-1, tni-1, camt-1, ttbk-7, egl-15, C18D11.1, pitp-1, aex-3, M117.1, M02E1.1, dsh-1, T28D6.4,
sad-1, nhr-14, fln-2, gei-15, insc-1, ZC449.5, klc-2, mca-2, dmd-7, gei-13, pat-12, C09F5.1, ptp-1, tax-6, asd-2, F42C5.9, K05F1.6, cdgs-1, dim-1, F10G8.8, rgs-1, fos-1, cpna-5, svh-2, C35E7.4,
vab-9, dgk-2, bam-2, sfxn-5, kin-20, rgs-6, atgp-1, syd-1, nrfl-1, unc-83, nhx-5, ric-3, kin-2, cnb-1, blmp-1, exc-7, sorb-1, nlf-1, unc-43, C26D10.6, ptr-5, saeg-1, unc-115, kin-29, set-30,
dyc-1, apm-1, pqn-89, unc-112, Y47A7.2, soc-2, jph-1, hlh-30, frm-3, unc-13, nep-21, F54E4.3, snf-11, W05F2.4, frm-2, T19C3.4, egl-44, pat-2, inx-1, ZK287.1, F14B8.5, nhr-40, unc-82, gar-3, tag-343,
nhr-3, ptb-1, rsbp-1, eat-16, K02A6.3, slo-1, egl-20, nhr-1, tpa-1, efn-2, kin-36, ptp-4A2, egl-13, sem-4, acy-1, tag-278, tmc-2, nlg-1, svh-5, kvs-5, deb-1, wrk-1, ztf-27, C02B10.3, inx-17
